Organism: Saccharomyces cerevisiae S288C
Source: Gene Ontology annotations
Aspect: cellular component
Evidence codes: IBA biological aspect of ancestor; IDA direct assay; IPI physical interaction

Genes annotated directly (7):
- BET5 (TRAPP subunit BET5): part of, IDA PMID:20375281; IPI PMID:20375281; IBA
- TRS85 (Trs85p): part of, IDA PMID:20375281; IPI PMID:20375281
- BET3 (TRAPP complex core subunit BET3): part of, IDA PMID:20375281; IPI PMID:20375281
- TRS33 (Trs33p): part of, IDA PMID:20375281; IPI PMID:20375281
- TRS31 (TRAPP subunit TRS31): part of, IDA PMID:20375281; IPI PMID:20375281; IBA
- TRS23 (TRAPP subunit TRS23): part of, IDA PMID:20375281; IPI PMID:20375281
- TRS20 (TRAPP subunit TRS20): part of, IDA PMID:20375281; IPI PMID:20375281

GO term: TRAPPIII protein complex
A complex that functions in anterograde transport at the Golgi and also regulates autophagy. In yeast it includes at least the following subunits: Bet3 (as homodimer), Bet5, Trs20, Trs23, Trs31, Trs33, Trs85. TRAPPIII may include further, as yet undescribed, proteins.
Identifier: GO:1990072
Parent terms: is a TRAPP complex; part of Golgi apparatus
